# response to cold

Organism: Danio rerio
Source: Gene Ontology annotations
Aspect: biological process
Evidence codes: IBA biological aspect of ancestor; IDA direct assay; IMP mutant phenotype; ISS sequence or structural similarity

Any process that results in a change in state or activity of a cell or an organism (in terms of movement, secretion, enzyme production, gene expression, etc.) as a result of a cold stimulus, a temperature stimulus below the optimal temperature for that organism.

Genes annotated directly (8):
- per2 (period circadian clock 2): acts upstream of or within, IDA PMID:27846817
- foxo1a (forkhead box O1 a): acts upstream of or within, IMP PMID:38570500
- grik2 (glutamate ionotropic receptor kainate type subunit 2): acts upstream of or within, IMP PMID:36011351
- metrnla (meteorin like, glial cell differentiation regulator a): involved in, ISS
- ucp2 (uncoupling protein 2): involved in, IBA
- cirbpb (cold inducible RNA binding protein b): acts upstream of or within, IDA PMID:18805806
- tp53 (tumor protein p53): acts upstream of or within, IMP PMID:40349461
- tmem39a (transmembrane protein 39A): acts upstream of or within, IMP PMID:36232766

Further genes annotated to more specific terms (1):
nrf1

Identifier: GO:0009409
Parent terms: is a response to stress; is a response to temperature stimulus
Child terms with annotated genes: cellular response to cold (2)
